cel-miR-1822
Caenorhabditis elegans, TargetScan Worm 6.2

Method: predicted from conserved seed matches in 3' UTRs; 8mer sites are usually the strongest, then 7mer-m8 and 7mer-A1

Predicted targets with a conserved site (24):
lgc-47, ins-1, mtpn-1, flp-1, mkk-4, goa-1, mbl-1, T13H5.1, lev-11, aak-2, unc-70, zag-1, gspd-1, csnk-1, F52C6.3, C34F6.7, trxr-1, cdka-1, hlh-11, scav-5, F59F4.3, dsh-2, ceh-18, pld-1
